Organism: Gallus gallus
Source: Gene Ontology annotations
Aspect: molecular function
Evidence codes: IBA biological aspect of ancestor; IEA electronic annotation; ISS sequence or structural similarity

Genes annotated directly (2):
- EPRS (glutamyl-prolyl-tRNA synthetase): enables, IEA
- EARS2 (glutamyl-tRNA synthetase 2, mitochondrial): enables, IEA; IBA; ISS

GO term: glutamate-tRNA ligase activity
Catalysis of the reaction: ATP + L-glutamate + tRNA(Glu) = AMP + diphosphate + L-glutamyl-tRNA(Glu).
Identifier: GO:0004818
Synonyms: glutamyl-tRNA synthetase activity
Parent terms: is a aminoacyl-tRNA ligase activity
